Organism: Gallus gallus
Source: Gene Ontology annotations
Aspect: biological process
Evidence codes: IEA electronic annotation

Genes annotated directly (1):
- HEPH (hephaestin): involved in, IEA

GO term: intestinal iron absorption
A process in which iron is taken up from the contents of the intestine.
Identifier: GO:0160179
Parent terms: is a intestinal absorption
